Organism: Drosophila melanogaster
Source: FlyBase gene groups

Members (40):
Acp29AB, CG11211, CG12111, CG13086, CG13587, CG14499, CG14500, CG14866, CG15358, CG15765, CG15818, CG2839, CG34033, CG4115, CG43055, CG43797, CG6055, CG7763, CG8343, CG9095, Cont, fw, lectin-21Ca, lectin-21Cb, lectin-22C,
lectin-24A, lectin-24Db, lectin-28C, lectin-29Ca, lectin-30A, lectin-33A, lectin-37Da, lectin-37Db, lectin-46Ca, lectin-46Cb, Lectin-galC1, nw, rgn, slf, tfc

Gene group: C-type lectin-like (CLECT)
Identifier: FBgg0001177
